Disease: Choroid Plexus Neoplasms
Species: Homo sapiens
Database: DisGeNET, all sources
UMLS: C0085138
Class: Neoplastic Process

Score below 0.1, mostly text-mined (19):
TP53, CDH1, CDX2, FGFR1, FGFR3, SFN, KCNJ13, MGMT, OTX2, ENPP2, PLAUR, RARB, SMARCB1, SOX2, STC1, NKX2-1, FZR1, TRPM3, LINC01194
